Set: GOBP_REGULATION_OF_SMALL_MOLECULE_METABOLIC_PROCESS
Species: Mus musculus
Database: MSigDB 2026.2.Mm, GO biological process
Description: regulation of small molecule metabolic process
Exact source: GO:0062012

Members (408):
Plaa, Tysnd1, Bglap2, Hdac4, Usp7, Ntsr1, Gapdhs, Gk, Mlxipl, Dyrk2, Sirt7, Gpihbp1, Nme1, Parp1, Ppp1r3e, Acadl, Nfe2l1, Egr1, Phkg2, Mir214, Abcb11, Map2k1, Ptgs2, Rdh9, Uchl1,
Gls, Sec14l2, Srebf1, Mup11, Akt1, Adipoq, Plin3, Pdp1, Me1, Entpd1, Pla2g4a, Mup1, Ranbp2, Nr1d1, Pla2g3, Sik1, Stk11, Scp2, Nr3c1, Eno1, Avpr1b, Git1, Chlsn, Tnf, Adcyap1r1,
Fmo4, Pdk3, Lepr, Cd74, Gpr146, Agtr1a, Gper1, Irs2, Fabp1, Agt, Snca, Ubr4, Ceacam2, Tafazzin, Prkag2, Hif1a, Gnai1, Adcy10, Slc45a3, Cbfa2t3, Ces1e, Kcnma1, Nupr1, Sirt6, Dab2,
Ldlr, Psen1, Arnt, Insr, Aqp8, Flcn, Marchf6, Ephx2, Dkkl1, Atp2b4, Dgkq, Gpt, Dnajc30, Rgn, Atp5if1, Srebf2, Clk2, Ankrd26, Ndufc2, Phkb, C1qtnf1, Mapk9, Fis1, Fdps, Fmo2,
Zfp92, Cpt1a, Pfkfb1, Pdk2, Ppard, Prkn, Acmsd, Myc, Arrb1, Zbtb7a, Cyp7a1, Pparg, Src, Rdh16, Ddb1, Aldob, Mtch2, Lonp2, Brca1, Bckdk, Esrrb, Slc4a4, Hnf4a, Gck, Ddit4,
Wdr5, Mup2, Antkmt, Slc2a6, Fabp5, Tpk1, Dgat2, Slc25a12, Akt2, Stard4, Creb1, Rptor, Atpsckmt, Prkg1, Fgf15, Tspo, Pmaip1, Serpina12, Ppp1r3b, Zmpste24, Lcmt1, Sorbs1, Ins2, Ggcx, Actn3,
Ch25h, Agtr1b, Isyna1, Mtor, Grk2, Hnf1a, Ep300, Dhcr7, Hmgb1, Qki, Sirt4, Rd3, Phka1, Snai2, Pgp, Kat2b, Prmt3, Mid1ip1, Lacc1, Eif2ak3, Oprm1, Apoc2, Ncor1, Obp2a, Tmsb4x,
Prkaa2, Pgk1, Dkk3, App, Nkx1-1, Fabp3, Trem2, Tff3, Adck2, Prkaa1, Prkag3, Gip, Dgat1, Thrb, Apoa4, Rorc, Mtcl2, Avp, Adra1b, Nucb2, Rora, Dcaf5, Kat2a, Pank2, Rdh19,
Cd244a, Ppara, Wnt4, Foxk2, Plcd1, Sesn2, Eif6, Apoc3, Nr1h3, Cav1, Gprc6a, Gnb3, Apob, Pdk1, Mir1a-2, Mir143, Npy1r, Tox4, Gpd1, Mbtps1, Slc35b4, Bcl2l1, Pex2, Prkag1, Abcg1,
Arpp19, Amdhd2, Bmp5, Wdtc1, Plin5, Ttc39b, Klhl25, Cop1, P2ry1, Pdk4, Ifng, Abcd2, Edn1, Pptc7, Elovl5, Pck1, Ceacam1, Fgl1, Atcay, Nln, Etfbkmt, Zbtb20, Gcg, Nfkb1, Kpnb1,
Nr1h2, Rdh16f2, Igfbp3, Mir199a-2, Nr1h4, Nr0b1, Fgf1, Angptl4, Prox1, Trim63, Prxl2c, Appl2, Jmjd8, Fancd2os, Slc27a4, Trib3, Fbp1, Gfi1, Pdpr, Guca1a, Gpld1, Kif12, Cd320, Mbtps2, Il4,
Tcf7l2, Cd36, Mup5, C1qtnf12, Ncoa2, Cmtm2a, Vcp, Ppp2ca, Erlin1, Nme2, Acadvl, Abcg4, Bmp2, Pid1, Snai1, Mup4, Abcd1, P2rx7, Erfe, Ppp1ca, Il3, Malrd1, Pth1r, Mup3, Ppp1r3g,
Mfsd2a, Sirt2, Ins1, Erlin2, Cln3, Ces1f, Sirt1, Igfbp4, Tigar, Fdx1, Apoa5, Pibf1, P2ry6, Rest, Foxk1, Prkaca, Zfp692, Hsd11b1, Acadm, Pth, Myog, Fmo5, Ier3, Il1b, Dnm1l,
Pou1f1, Paqr3, Insig2, Idi2, Ctdspl2, C1qtnf2, Ces1a, Scap, Ces1g, Epm2aip1, Oaz1, Acsl4, Ppp4r3a, Bmp6, Gnmt, Clcn2, Mir1a-1, Anxa1, Bend3, Nnmt, Acacb, Il6, Igf2, Lpgat1, Ptafr,
Gdf15, Trex1, C1qtnf3, Cry1, Bglap, Slc4a1, Foxo1, Sirt5, Slc22a13, Supt20, Insig1, Mas1, Lhcgr, Mlycd, Ppp4r3b, Stat3, Avpr1a, Igf1, Adipor1, H6pd, Ppargc1a, Apoc1, Ghsr, Rdh1, Trp53,
Arl2, Nqo1, Plek, Lmf1, Cnr1, Lep, Arv1, Myh9, Xpc, Star, Sox9, Adora2b, Ptpn2, Fgfr4, Me2, Edn2, Rdh10, Mapk1, Lpcat3, Acsl5, Fmo1, Hpca, Sphk2, Mtln, Htr2a,
Apoa1, Macroh2a1, Mst1, Irs1, Mlst8, Twist1, Ogt, Apoe
